microRNA set: THAP1
Species: Homo sapiens
Database: miEAA, miRTarBase mature

microRNAs (85):
hsa-miR-1228-3p hsa-miR-125b-2-3p hsa-miR-1273c hsa-miR-1289 hsa-miR-129-5p hsa-miR-1303 hsa-miR-143-3p hsa-miR-150-5p hsa-miR-1827 hsa-miR-1976 hsa-miR-3149 hsa-miR-3187-3p hsa-miR-3194-3p hsa-miR-3198 hsa-miR-331-3p hsa-miR-345-3p hsa-miR-3622a-3p hsa-miR-3622b-3p hsa-miR-3683 hsa-miR-377-5p hsa-miR-3929 hsa-miR-411-5p hsa-miR-4279 hsa-miR-4294 hsa-miR-4309
hsa-miR-431-5p hsa-miR-4435 hsa-miR-4453 hsa-miR-4457 hsa-miR-4463 hsa-miR-4478 hsa-miR-4494 hsa-miR-450b-3p hsa-miR-4524a-3p hsa-miR-4534 hsa-miR-4538 hsa-miR-4649-3p hsa-miR-4701-5p hsa-miR-4708-5p hsa-miR-4713-3p hsa-miR-4722-3p hsa-miR-4722-5p hsa-miR-4768-3p hsa-miR-4770 hsa-miR-4797-5p hsa-miR-483-5p hsa-miR-485-5p hsa-miR-5003-3p hsa-miR-513b-5p hsa-miR-548s
hsa-miR-562 hsa-miR-5690 hsa-miR-5691 hsa-miR-5697 hsa-miR-588 hsa-miR-6086 hsa-miR-6088 hsa-miR-619-5p hsa-miR-638 hsa-miR-6506-5p hsa-miR-6514-5p hsa-miR-655-5p hsa-miR-665 hsa-miR-6727-3p hsa-miR-6746-5p hsa-miR-6747-3p hsa-miR-6771-5p hsa-miR-6778-3p hsa-miR-6801-3p hsa-miR-6805-3p hsa-miR-6808-5p hsa-miR-6810-3p hsa-miR-6814-5p hsa-miR-6831-3p hsa-miR-6832-5p
hsa-miR-6872-3p hsa-miR-6884-5p hsa-miR-6893-5p hsa-miR-7160-5p hsa-miR-769-3p hsa-miR-7977 hsa-miR-8055 hsa-miR-8082 hsa-miR-924 hsa-miR-940
